mitotic G2 DNA damage checkpoint signaling
Danio rerio, Gene Ontology annotations

A mitotic cell cycle checkpoint that detects and negatively regulates progression through the G2/M transition of the cell cycle in response to DNA damage.

Identifier: GO:0007095
Synonyms: G2/M transition DNA damage checkpoint; mitotic cell cycle G2/M transition DNA damage checkpoint; mitotic G2 DNA damage checkpoint; signal transduction involved in G2 DNA damage checkpoint; signal transduction involved in G2/M transition DNA damage checkpoint; signal transduction involved in mitotic G2 DNA damage checkpoint
Parent terms: is a mitotic DNA damage checkpoint signaling; is a mitotic G2/M transition checkpoint
Aspect: biological process
Evidence codes: IBA biological aspect of ancestor; IEA electronic annotation; IMP mutant phenotype; ISS sequence or structural similarity

Genes annotated directly (10):
- abraxas1 (abraxas 1, BRCA1 A complex subunit): involved in, ISS
- babam1 (BRISC and BRCA1 A complex member 1): involved in, ISS; IBA
- babam2 (BRISC and BRCA1 A complex member 2): involved in, ISS
- chek1 (checkpoint kinase 1): acts upstream of or within, IMP PMID:18510930
- dtl (denticleless E3 ubiquitin protein ligase adapter): acts upstream of or within, IMP PMID:17085480 | involved in, IMP PMID:17085480; IBA
- mre11a (MRE11 homolog A, double strand break repair nuclease): involved in, IBA
- mrnip (MRN complex interacting protein): involved in, ISS; IBA
- nbn (nibrin): involved in, IEA; IBA
- ticrr (TopBP1-interacting, checkpoint, and replication regulator): acts upstream of or within, IMP PMID:20080954 | involved in, IMP PMID:20080954; IBA
- topbp1 (DNA topoisomerase II binding protein 1): involved in, IBA
